cerebellar granule cell to Purkinje cell synapse
Canis lupus familiaris, Gene Ontology annotations

A synapse of a granule cell fiber onto the dendrites of a Purkinje cell in cerebellum.

Identifier: GO:0150048
Synonyms: cerebellar parallel fiber to Purkinje cell synapse
Parent terms: is a asymmetric, glutamatergic, excitatory synapse
Aspect: cellular component
Evidence codes: IEA electronic annotation

Genes annotated directly (1):
- GRID2IP (Grid2 interacting protein): is active in, IEA
